arginine metabolic process
Candida albicans SC5314, Gene Ontology annotations

The chemical reactions and pathways involving arginine, 2-amino-5-(carbamimidamido)pentanoic acid.

Identifier: GO:0006525
Synonyms: arginine metabolism
Parent terms: is a amino acid metabolic process; is a carboxylic acid metabolic process
Child terms with annotated genes: L-arginine biosynthetic process (9); L-arginine catabolic process (3)
Aspect: biological process
Evidence codes: IEA electronic annotation

Genes annotated directly (1):
- ARG8 (acetylornithine transaminase): acts upstream of or within, IEA

Further genes annotated to more specific terms (11):
- ARG3 (ornithine carbamoyltransferase)
- ARG4 (argininosuccinate lyase)
- CPA2 (carbamoyl-phosphate synthase (glutamine-hydrolyzing))
- ECM42 (glutamate N-acetyltransferase)
- CAR2 (ornithine-oxo-acid transaminase)
- ARG2 (acetyl-CoA:L-glutamate N-acetyltransferase)
- CPA1 (carbamoyl-phosphate synthase (glutamine-hydrolyzing))
- ARG5,6 (bifunctional acetylglutamate kinase/N-acetyl-gamma-glutamyl-phosphate reductase)
- ARG1 (argininosuccinate synthase)
- CAR1 (arginase)
- ADH1 (Adh1p)
